# response to other organism (GO:0051707)

Organism: Mus musculus
Source: miEAA, GO Annotations indirect mature

microRNAs (14):
mmu-miR-132-3p, mmu-miR-136-5p, mmu-miR-142a-5p, mmu-miR-149-5p, mmu-miR-181a-5p, mmu-miR-22-3p, mmu-miR-223-3p, mmu-miR-30e-5p, mmu-miR-324-3p, mmu-miR-340-5p, mmu-miR-362-5p, mmu-miR-669f-3p, mmu-miR-7b-5p, mmu-miR-9-5p
